Organism: Homo sapiens
Source: BloodGen3 blood transcription modules
Method: co-expression across 16 blood transcriptome conditions

Genes (100):
ACER3, ACSS2, ANKRD33, APH1B, ARAP1, ASAP1, ATF6, ATG7, B9D2, C9orf72, CD82, CFP, CORO1C, CSF2RA, CTNNA1, CTSD, CUX1, DJ341D10.1, EDEM2, ELL, ENTPD1, ERO1A, ETS2, ETV6, EXOC6,
FBXO38, FERMT3, FHIP1B, FKBP5, G6PD, GADD45A, GAS7, GBA1, GBE1, GNA15, GNAI3, GNB2, HAUS4, HDAC4, HK2, HLX, HMGB2, HSDL2, IER3, IRS2, KBTBD7, KIAA0513, LOC644642, LOC728069, LPGAT1,
LRRC25, LRRFIP2, LTB4R, MAP3K2, MAPK1, MEGF9, MICAL1, MICU1, MSRA, MTX1, MVP, NBN, NDRG1, NIBAN2, NLRX1, OPRL1, OSBPL8, OSCAR, P2RX1, PDK3, PFKFB3, PGM1, PIM3, PLEKHO2, PLP2,
PPP1R3D, PRAM1, QSOX1, RILPL2, RNF144B, RRAGD, RRP12, SHKBP1, SIRPA, SLC37A3, SLC49A4, SLC71A2, SLC9D1, SORT1, SQOR, TACC3, TBC1D2, TEF, THOC5, TM6SF1, TMEM120A, UBALD2, WIPI1, YIPF1, ZBTB34

Module: M13.3
Module aggregate: A35
